microRNA set: RP4-781K5.8
Species: Homo sapiens
Database: miEAA, NPInter mature

microRNAs (1):
- hsa-miR-106a-3p
